Inflammatory cells, NA
Homo sapiens, singleCellBase

Subtypes: Inflamed crypt-top colonocytes
Papers: Colonic epithelial cell diversity in health and inflammatory bowel disease
Tissue: NA

Markers, PMID 30814735 (4):
- DDAH2 (DDAH family member 2, ADMA-independent)
- JAK2 (Janus kinase 2)
- NOS2 (nitric oxide synthase 2)
- SMAD3 (SMAD family member 3)
